negative regulation of intestinal cholesterol absorption
Homo sapiens, Gene Ontology annotations

Any process that stops, prevents, or reduces the frequency, rate or extent of uptake of cholesterol into the blood by absorption from the intestine.

Identifier: GO:0045796
Synonyms: down regulation of cholesterol absorption; down-regulation of cholesterol absorption; downregulation of cholesterol absorption
Parent terms: is a regulation of intestinal cholesterol absorption; is a negative regulation of intestinal lipid absorption
Regulates: negatively regulates intestinal cholesterol absorption
Aspect: biological process
Evidence codes: IMP mutant phenotype

Genes annotated directly (2):
- ABCG5 (ATP binding cassette subfamily G member 5): involved in, IMP PMID:11099417
- ABCG8 (ATP binding cassette subfamily G member 8): involved in, IMP PMID:11099417
